GO term: positive regulation of muscle atrophy
Species: Mus musculus
Database: Gene Ontology annotations
Description: Any process that activates or increases the frequency, rate or extent of muscle atrophy.
Identifier: GO:0014737
Parent terms: is a regulation of muscle atrophy; is a positive regulation of muscle adaptation
Regulates: positively regulates muscle atrophy
Aspect: biological process
Evidence codes: IDA direct assay; IMP mutant phenotype; ISO sequence orthology

Genes annotated directly (3):
- Ep300 (E1A binding protein p300): involved in, ISO
- Foxo3 (forkhead box O3): involved in, IDA PMID:18054315; IDA PMID:18054316
- Myog (myogenin): involved in, IMP PMID:21465538
